SHSY5Y
Homo sapiens, Enrichr library ARCHS4 Cell-lines

Set type: genes most highly and specifically expressed in a cell line or tissue across uniformly processed public RNA-seq samples
Resource: http://amp.pharm.mssm.edu/archs4

Genes (2395):
AADAT, ABAT, ABCA12, ABCA3, ABCB1, ABCB4, ABCC8, ABCD2, ABCG4, ABI2, ABLIM2, ABR, ACCSL, ACE, ACOT7, ACSM4, ACTL6B, ACTN2, ACTR6, ADAM12, ADAM21, ADAM22, ADAM23, ADAM3B, ADAMTS1,
ADAMTS13, ADAMTS19, ADAMTS3, ADAMTS5, ADAMTS7, ADAMTS7P1, ADAMTS7P3, ADAMTS9, ADAMTSL2, ADCY1, ADCY5, ADCY8, ADCYAP1R1, ADD2, ADGRA2, ADGRB1, ADGRB2, ADGRB3, ADGRG2, ADGRL2, ADH1A, ADORA2A, ADRA2A, ADRA2C, AEBP1,
AGAP2, AGAP7P, AGGF1P1, AGGF1P10, AGGF1P2, AGGF1P3, AHCYP3, AHSA1, AJAP1, AK3P2, AK4P3, AK5, AKAP4, AKAP5, AKAP6, AKR1E2, AKT3, ALCAM, ALG1L11P, ALG1L8P, ALG1L9P, ALK, ALLC, ALX1, AMELX,
AMER3, AMH, AMIGO3, AMOT, AMT, AMZ2P1, ANAPC2, ANGPTL2, ANK2, ANKDD1B, ANKRD13B, ANKRD20A17P, ANKRD20A7P, ANKRD31, ANKRD33, ANKRD44, ANKRD45, ANKRD7, ANO3, ANO5, ANP32E, ANTXR1, AP1S1, AP1S2, AP3B2,
APBA1, APBA2, APBB1, APH1A, APLNR, APLP1, AQP1, AQP10, AQP12B, ARAP3, ARB2A, ARC, ARHGAP28, ARHGAP31, ARHGAP36, ARHGDIG, ARHGEF25, ARHGEF40, ARID3C, ARID4A, ARK2C, ARL10, ARL3, ARL6, ARMC12,
ARMC8P1, ARMCX1, ARMCX2, ARMCX4, ARNT2, ARPP21, ART5, ARVCF, AS3MT, ASCL1, ASCL5, ASIC3, ASIC4, ASNSP3, ASPDH, ASPHD1, ASPHD2, ASTN1, ASTN2, ASXL3, ATAD1, ATCAY, ATE1OSP, ATG9B, ATL1,
ATOH7, ATOH8, ATP1A3, ATP1B1, ATP2B2, ATP2B3, ATP5F1E, ATP5MK, ATP5PBP5, ATP6V1B1, ATP6V1B2, ATP6V1E2, ATP6V1G2, ATP6V1G2-DDX39B, ATP6V1G3, ATP7A, ATP8A1, ATRNL1, ATXN10, AUTS2, B3GAT1, B3GNT9, B4GALT6, BAALC, BACE1,
BACH2, BAGE5, BANF1P2, BCL2, BCL9, BDH2, BDKRB2, BEGAIN, BEND3P2, BEND4, BEND5, BEX1, BEX2, BEX4, BIN1, BLK, BLVRA, BMERB1, BMP7, BMPR1AP1, BMPR1B, BMS1P8, BNIP3P15, BNIP3P16, BNIP3P17,
BNIP3P18, BNIP3P22, BRINP1, BRSK1, BRSK2, BSCL2, BSN, BTG1P1, BTN1A1, BUD31, BUD31P2, C12orf57, C1DP1, C1GALT1C1L, C1QL1, C1QL4, C1QTNF1, C1QTNF4, C1QTNF5, C2CD4C, C6, C7, C9orf72, CA10, CABYR,
CACFD1, CACHD1, CACNA1B, CACNA1C, CACNA1G, CACNA2D1, CACNA2D2, CACNB3, CACNG1, CACNG2, CACNG4, CACNG5, CACNG7, CADM1, CADM2, CADM4, CALCA, CALCB, CALCR, CALM2, CALY, CAMK4, CAMKV, CAPN14, CAPN5,
CAPN6, CAPNS2, CARD9, CARMIL3, CARTPT, CASD1, CASTOR3P, CATSPERQ, CBFA2T2, CBLN1, CBLN2, CBLN4, CBX1, CBX2, CBX3, CCDC121, CCDC126, CCDC136, CCDC14, CCDC167, CCDC169-SOHLH2, CCDC177, CCDC178, CCDC181, CCDC184,
CCDC188, CCDC3, CCDC33, CCDC40, CCDC54, CCDC74A, CCDC74B, CCDC89, CCDC90B, CCDC92B, CCKAR, CCL2, CCL21, CCL25, CCL27, CCL7, CCM2L, CCNA1, CCNB3, CCND1, CCNG2P1, CCNJL, CCNYL2, CCZ1, CCZ1B,
CD163L1, CD200, CD207, CD248, CD2BP2, CD8A, CDC42EP3, CDH11, CDH12P2, CDH2, CDH20, CDK2AP1, CDK2AP2P1, CDK2AP2P2, CDK3, CDK5, CDK5R2, CDK5RAP3, CDKL2, CDKL4, CDO1, CDON, CDR1, CDRT15, CDRT15P1,
CDX1, CEBPZ, CELF3, CELF4, CELF5, CELF6, CELSR3, CEMP1, CEND1, CENPVL1, CENPVL3, CEP170, CEP170P1, CEP41, CEP44, CERK, CES1P2, CES5AP1, CETN4P, CFAP46, CFAP61, CFAP65, CFAP77, CFAP91, CFDP1,
CHAT, CHCHD3, CHD5, CHGA, CHGB, CHL1, CHMP5, CHN1, CHRDL1, CHRM1, CHRM2, CHRM3, CHRM5, CHRNA3, CHRNA4, CHRNA5, CHRNA7, CHRNB2, CHRNB4, CHRND, CHST8, CIB2, CIBAR2, CICP22, CICP24,
CILP, CILP2, CITED1, CLASP2, CLCN3P1, CLCN4, CLDN12, CLDND1, CLEC4F, CLGN, CLIP3, CLMP, CLPSL2, CLRN2, CLUHP10, CLUHP5, CLVS1, CLXN, CMAHP, CNFN, CNIH2, CNKSR2, CNRIP1, CNTFR, CNTN2,
CNTN3, CNTN4, CNTN6, CNTNAP1, CNTNAP2, CNTNAP3P1, CNTNAP3P5, CNTNAP5, COA1, COL3A1, COL4A1, COL6A2, COL6A6, COL8A2, COL9A1, COLEC11, COLQ, COPZ2, CORO6, COX11P1, COX16, COX4I2, COX5BP6, COX6A2, COX8C,
COXFA4, CPE, CPLX1, CPLX2, CPNE4, CPSF1P1, CPSF3, CPT1C, CPXM1, CRABP1, CRACD, CRB1, CRHR1, CRIP2, CRISPLD1, CRMP1, CRTAC1, CRYBA2, CRYBB1, CRYBB2, CRYBB3, CRYGC, CRYM, CSAG1, CSAG2,
CSAG3, CSAG4, CSDC2, CSGALNACT2, CSPG4P5, CSRNP3, CSRP2, CTBP2P4, CTBP2P6, CTNNA2, CTSLP1, CTXN1, CTXN2, CUX2, CX3CL1, CXCL12, CXCR4, CXXC4, CXXC5, CYB561, CYCSP34, CYFIP2, CYGB, CYP4F29P, CYP4F60P,
CYP7B1, CYS1, CYTL1, DACH1, DACT3, DAP3P2, DBH, DBIP2, DBN1, DCAF7, DCHS1, DCLK1, DCLK2, DCLK3, DCN, DCX, DDAH2, DDC, DDX25, DDX5, DEFB109D, DEFB134, DENND2A, DGKB, DGKI,
DGKK, DGUOK, DHPS, DHX40, DIABLO, DIPK1B, DIRAS1, DIRAS2, DISP3, DKK1, DKK2, DKK3, DLG2, DLGAP3, DLK1, DLL3, DLX5, DLX6, DMRTA2, DNAAF11, DNAH10OS, DNAI1, DNAJA1P2, DNAJB5, DNAJB8,
DNAJC12, DNAJC6, DNAJC8P1, DNALI1, DND1P1, DNM1, DNMT3A, DOC2B, DOCK10, DOK4, DOK6, DPP10, DPT, DPY19L2P4, DPYSL2, DPYSL3, DPYSL4, DPYSL5, DQX1, DRAXIN, DRC1, DRD2, DRGX, DSCAML1, DTX1,
DTX3, DUOXA1, DUSP15, DUSP26, DUSP4, DUSP5P1, DUSP8P1, DUTP6, DUX4L26, DUX4L34, DUX4L35, DUX4L37, DUX4L46, DUX4L50, DUX4L9, DYDC2, DYNC1I2, DYNLL1P4, DYNLT1, DYNLT3P2, DZIP1, E2F6, EBAG9P1, EBF4, ECEL1,
ECEL1P3, EDA2R, EDN3, EDNRA, EEF1A2, EFEMP2, EFHC2, EFNA2, EFNB3, EFR3B, EFS, EHD3, EIF3CL, EIF3EP1, EIF4A1P10, EIF4A1P2, ELAPOR2, ELAVL2, ELAVL3, ELAVL4, ELK3, ELMO1, ELMOD2, ELN, ELOCP21,
ELOVL3, EMC10, EMID1, EMILIN1, EMILIN3, EML4, EML5, EML6, ENC1, ENHO, ENKUR, ENO1P2, ENO2, ENPP6, EPB41L5, EPHA6, EPHA8, ERC2, ERH, ERICH3, ERICH6, ERICH6B, ESRRG, ETV1, EVX2,
EXOC3L1, EXOC4, EXTL2, EXTL3, EYA1, EYA4, F10, FADS2, FADS2B, FAHD2P1, FAIM2, FAM124A, FAM131A, FAM131B, FAM135B, FAM13C, FAM149A, FAM151A, FAM163A, FAM163B, FAM167A, FAM168A, FAM171B, FAM181B, FAM201B,
FAM219A, FAM221A, FAM222A, FAM228A, FAM238B, FAM27B, FAM27D1, FAM30B, FAM30C, FAM32A, FAM50B, FAM78B, FAM86GP, FAM89B, FAM90A25P, FAM90A2P, FAT4, FAXC, FBLL1, FBLN1, FBLN2, FBLN7, FBP1, FBXL16, FBXL21P,
FBXL7, FBXO8, FERMT2, FEV, FEZ1, FGF1, FGF14, FGF19, FGF20, FHL1, FHOD3, FIGNL2, FKBP1B, FKBP7, FMN2, FNDC11, FNDC4, FNDC5, FOXI3, FOXN4, FOXR2, FREM1, FRG1DP, FRG1EP, FRG1JP,
FRG1KP, FRMD3, FRMD6, FRRS1L, FRZB, FSCN1, FSD1, FSIP1, FSTL5, FTSJ3, FUT5, FUZ, FXYD6, FXYD6-FXYD2, GAB2, GABARAP, GABRA3, GABRB3, GABRD, GABRQ, GAL, GAL3ST3, GAL3ST4, GALC, GALNT13,
GALNT14, GALNTL6, GAP43, GAREM1, GAREM2, GATA2, GATA3, GATA4, GATA5, GBP7, GCGR, GCH1, GCK, GCNT1P4, GDAP1, GDAP1L1, GDF1, GDF7, GDF9, GDI1, GEM, GFRA2, GFRA3, GGTA1P, GGTA2P,
GJC2, GLCCI1, GLDC, GLI2, GLIPR1L1, GLRB, GLT1D1, GLUD1P6, GLYATL1P2, GLYATL2, GMCL2, GNAI1, GNAO1, GNAQ, GNAQP1, GNAS, GNAZ, GNB1, GNG11, GNG2, GNG3, GNG4, GNG7, GNG8, GOLGA2P3Y,
GOLGA7B, GP1BB, GPATCH4, GPBAR1, GPC2, GPC6, GPM6B, GPR137C, GPR150, GPR156, GPR161, GPR162, GPR173, GPR19, GPR22, GPR27, GPR37, GPR68, GPR85, GPRASP1, GPRASP2, GPRIN1, GPSM1, GPX7, GRAMD1B,
GREB1, GREM2, GRIA2, GRIA3, GRIA4, GRID1, GRID2IP, GRIK2, GRIK5, GRIP2, GRK1, GRK3, GRM1, GRM2, GRM3, GRM7, GRM8, GSC, GSDME, GSPT2, GSTA4, GSTM5P1, GSTT2, GSTT2B, GTF2A1L,
GTF2IP1, GTF2IP4, GTF2IP6, GTF2IP8, GUCA1A, GUCA1C, GUCY1A1, GUCY1B1, GULP1, GYS2, H2BC27P, H2BP1, H2BP2, H2BW2, H3-3A, H3-7, H3P16, H3P4, HAND1, HAND2, HAPLN2, HAPLN4, HAUS6P3, HCG4P3, HCG4P5,
HDAC2, HDAC9, HDGFP1, HDX, HESX1, HEY1, HFM1, HGF, HHAT, HHATL, HIGD1C, HK3, HLA-U, HMCN2, HMGA1P8, HMGB1, HMGB1P16, HMGB1P35, HMGB1P47, HMGB1P5, HMGB2, HMGCLL1, HMGN1P17, HMGN1P26, HMGN1P28,
HMGN2P15, HMGN3, HMX1, HNRNPA0, HNRNPA1P9, HNRNPA2B1, HNRNPA3P14, HNRNPCP7, HNRNPH2, HOXC4, HOXC5, HOXD10, HOXD11, HOXD13, HOXD3, HOXD4, HOXD8, HOXD9, HPCAL4, HPF1, HR, HRH3, HS3ST2, HS3ST5, HS6ST2,
HS6ST3, HSBP1, HSD11B1L, HSD17B14, HSPA12A, HSPB7, HSPH1, HTR1E, HTR2B, HTR3A, HTR6, HUNK, IAH1, ICA1, ICE2P2, ID2, ID3, ID4, IDS, IER3IP1, IFI27L2, IFITM10, IFT22, IFT27, IFT81,
IGF2, IGFBP2, IGFBP3, IGFBP5, IGFBPL1, IGHA1, IGHG3, IGHM, IGHV1-45, IGHV1-46, IGHV3-29, IGHV3-33, IGHV3-33-2, IGHV3-35, IGHV3-37, IGHV3-38, IGHV3-42, IGHV3-47, IGHV4-34, IGHV4-39, IGHV4-59, IGHV7-34-1, IGHV7-40, IGHVII-44-2, IGHVII-46-1,
IGHVIII-38-1, IGHVIV-44-1, IGKV1OR1-1, IGLON5, IGSF1, IGSF22, IGSF3, IGSF9, IGSF9B, IL11RA, IL12A, IL13RA2, IL17RD, IL20RA, IL33, IL5, IL7, IMPA1P1, IMPG1, INA, ING4, INPP5F, INS-IGF2, INSC, INSM2,
INSRR, INSYN2B, IP6K3, IPO8P1, IQSEC3, IRAG1, IRS2, ISCA1P4, ISG20L2, ISL1, ISLR, ISLR2, ISOC1, ITGA1, ITGA9, ITM2A, ITM2C, ITPKB, IVNS1ABP, JAKMIP1, JAKMIP2, JAM2, JAM3, JAZF1, JPH3,
JPH4, KALRN, KARS1P2, KBTBD11, KCNA2, KCNA3, KCNAB3, KCNC1, KCNH1, KCNH2, KCNH4, KCNH6, KCNH7, KCNH8, KCNIP1, KCNJ8, KCNJ9, KCNK3, KCNK4, KCNK7, KCNK9, KCNN1, KCNQ1, KCNQ2, KCNQ3,
KCNS1, KCNT1, KCNT2, KCTD12, KCTD16, KCTD17, KCTD9P2, KHDRBS3, KIAA0408, KIAA1549, KIAA1614, KIDINS220, KIF1A, KIF21A, KIF25, KIF26A, KIF26B, KIF3C, KIF5A, KIF5C, KIRREL2, KISS1R, KLF12, KLF7, KLHDC1,
KLHDC8A, KLHDC8B, KLHL13, KLHL25, KLHL7, KNDC1, KRCC1, KRT18P6, KRT8P30, KRTAP5-2, KRTAP5-5, KYAT3, L1CAM, L3MBTL4, LAMB1, LAMP5, LAMTOR2, LAMTOR3P1, LAMTOR4, LASP1NB, LAYN, LCN1, LDAH, LDB2, LEF1,
LEFTY1, LEPROTL1, LGI3, LGR5, LHFPL1, LHFPL3, LHFPL7, LHX8, LHX9, LIMCH1, LIMD2, LINC00328-2P, LINGO2, LINGO4, LIPI, LIPN, LIX1L, LKAAEAR1, LMNTD1, LMO1, LMO3, LMTK1, LOC102724560, LONRF2, LOXL3,
LPAR1, LPCAT2, LRCH2, LRFN2, LRGUK, LRRC10B, LRRC24, LRRC34, LRRC37A13P, LRRC37A7P, LRRC39, LRRC4, LRRC49, LRRC4B, LRRC4C, LRRC63, LRRC71, LRRC73, LRRC74BNL, LRRC8C, LRRIQ1, LRRIQ4, LRRN1, LRRN3, LRRTM1,
LRRTM2, LRWD1, LSAMP, LSM5, LTK, LUC7L3, LUM, LYN, LYNX1, LYPD6, LYPLA2, LYSMD1, LZTS1, MAB21L1, MAB21L2, MACROH2A2, MAGEA10, MAGEA12, MAGEA2, MAGEA2B, MAGEA3, MAGEA5P, MAGEA6, MAGEB6, MAGEC1,
MAGED1, MAGED2, MAGED4, MAGED4B, MAGEE2, MAGEH1, MAGOH2P, MAML3, MAP10, MAP1A, MAP1B, MAP1LC3A, MAP2, MAP2K6, MAP3K1, MAP3K12, MAP6, MAP7D2, MAP9, MAPK10, MAPK11, MAPK4, MAPK8, MAPK8IP1, MAPK8IP2,
MARCHF11, MARCHF4, MARCKSL1, MARK1, MAST1, MATCAP2, MBL1P, MBL2, MBOAT4, MBTPS2, MC4R, MCC, MCCD1P1, MCF2L, MCHR1, MCRIP1, MDFI, MDK, MED15P6, MED15P7, MEIG1, MEIS2, MEIS3, MEIS3P1, MEIS3P2,
METTL24, METTL9, MEX3A, MEX3B, MFAP1P1, MFAP2, MFAP3L, MFAP4, MGAT3, MGAT5B, MGP, MICF, MICU3, MIER3, MINAR2, MLLT1, MLLT10P1, MLLT10P2, MLLT11, MMD, MMD2, MMEL1, MMP11, MMP16, MMP2,
MMP24, MMP28, MORF4L1, MORN2, MORN4, MORN5, MOV10L1, MPP2, MPRIPP1, MRAP2, MRAS, MRC2, MRGPRE, MRM2, MROH2B, MROH7-TTC4, MRPL12, MRPL33, MRPL35P2, MRPS21, MRPS21P6, MRPS23, MRPS33, MRPS36P4, MSANTD3-TMEFF1,
MSI1, MSI2, MSRB2, MSX2, MT-ATP6, MT-ATP8, MT-CO2, MT-CO3, MT-CYB, MT-ND2, MTATP6P26, MTCL3, MTCO1P28, MTCYBP21, MTMR7, MTND1P8, MTND2P28, MTND3P10, MTND5P1, MTNR1A, MTPN, MTX1LP, MXRA7, MYADML2, MYCN,
MYEF2, MYH1, MYH13, MYH15, MYH7, MYH8, MYL6B, MYMK, MYO16, MYO1B, MYOZ1, MYOZ2, MYOZ3, MYRIP, MYT1, MYT1L, MYZAP, NAALAD2, NACAD, NALF1, NANOS2, NANOS3, NAP1L3, NAP1L5, NARF,
NAT14, NAT16, NAV2, NBEA, NCAM1, NCAN, NCBP2, NCS1, NDNF, NDRG4, NDST3, NDUFAF4P2, NDUFAF4P3, NDUFB2, NECAB2, NECAP1P2, NECTIN1, NEDD8, NEFH, NEFHP1, NEFL, NEFM, NEIL2, NEK4P2, NELL1,
NES, NEURL1B, NEUROD1, NEUROG2, NF1P11, NF1P4, NF1P6, NF1P7, NFASC, NFATC4, NFIB, NGB, NHLRC4, NHSL2, NID1, NIPAL4, NIPSNAP1, NKAIN1, NKIRAS2, NLGN1, NLGN2, NLGN3, NLGN4X, NMD3P1, NME4,
NME5, NMNAT2, NNAT, NODAL, NOL4, NOTCH3, NOVA1, NOVA2, NOX1, NOX3, NOX4, NPFFR2, NPM1P13, NPTX2, NPW, NPY, NPY2R, NR2E1, NRCAM, NREP, NRG1, NRG2, NRG3, NRN1, NRTN,
NRXN1, NRXN2, NSA2, NSG1, NSG2, NSUN7, NT5C1A, NT5DC2, NTF4, NTM, NTN3, NTNG1, NTNG2, NTRK1, NTRK2, NTS, NUDCD3, NUDT1, NUDT10, NUDT11, NUF2, NUPR2, NXPH1, NXPH2, NYAP1,
NYNRIN, OAZ2, OBP2A, OBP2B, OCA2, OCM, ODAD2P1, ODAD3, ODAD4, ODAM, OGDHL, OLFM1, OLFM2, OLFM3, OLFML3, OPRD1, OPRL1, OPRM1, OR10AB1P, OR10AC1, OR11H12, OR11H13P, OR11N1P, OR2L13, OR5AK4P,
OR7E117P, OR7E12P, OR7E136P, OR7E145P, OR7E29P, OR7E7P, OR7L1P, OR8R1P, ORAI2, OSCP1, OST4, OTC, OTOF, OTOR, OTUD7A, OTULINL, P2RX6, PACC1, PACRG, PAK3, PAK5, PALM, PALM3, PARD6A, PAX5,
PBX3, PBXIP1, PCBP3, PCBP4, PCDH15, PCDH17, PCDH18, PCDH20, PCDHA1, PCDHA11, PCDHA12, PCDHA2, PCDHA3, PCDHA8, PCDHAC1, PCDHAC2, PCDHB10, PCDHB12, PCDHB14, PCDHB15, PCDHB17P, PCDHB19P, PCDHB3, PCDHB4, PCDHB6,
PCDHB7, PCDHB8, PCDHB9, PCDHGA7, PCDHGB7, PCDHGC3, PCDHGC4, PCDHGC5, PCGF1, PCLO, PCOLCE, PCSK1N, PCYT1B, PDAP1, PDCD6IPP2, PDCL3P4, PDE10A, PDE3A, PDE4B, PDE6B, PDE7B, PDGFD, PDGFRA, PDGFRB, PDIA2,
PDLIM1P4, PDLIM3, PDLIM4, PDZD4, PDZRN3, PDZRN4, PEAR1, PEG10, PEG3, PEPD, PFDN2, PFN1P6, PFN2, PFN4, PGAM2, PGAP1, PGAP4, PGBD3, PGBD5, PHACTR3, PHB1P4, PHC1, PHETA1, PHF14, PHF21B,
PHF23, PHF24, PHOX2A, PHOX2B, PHYHIP, PHYHIPL, PI15, PIANP, PID1, PIR, PIWIL1, PKD1L1, PKIA, PKMP3, PLAAT1, PLAC8L1, PLAC9, PLCB4, PLCD4, PLCH2, PLCXD3, PLCZ1, PLD5, PLEKHA6, PLEKHG4B,
PLEKHO1, PLGLB2, PLGRKT, PLPP4, PLPP7, PLPPR3, PLPPR4, PLPPR5, PLTP, PLXNA2, PLXNA4, PM20D1, PMFBP1, PMS2P10, PMVK, PNMA2, PNMA3, PNMA6A, PNMA6B, PNMA8A, PNMA8B, PNMT, PODXL2, POGLUT2, POLR2C,
POMGNT1, POMZP3, POPDC1, POPDC2, POPDC3, POU3F2, POU3F3, POU4F2, POU4F3, PPEF1, PPFIBP2, PPIAP22, PPIAP31, PPM1E, PPP1R13B, PPP1R16B, PPP1R1B, PPP1R8P1, PPP4R3C, PRAF2, PRAME, PRAP1, PRCD, PRDM8, PRELID1P1,
PRELID1P4, PREP, PRIMA1, PRKAR2B, PRKCA, PRKCG, PRKD3, PRKG1, PRLHR, PROKR2, PROX1, PRPH, PRR16, PRR18, PRR3, PRR36, PRRT2, PRRT4, PRRX2, PRSS12, PRSS3, PRSS35, PRSS42P, PRSS46P, PRSS50,
PSD, PSD2, PSENEN, PSIP1, PSMA2P3, PSMC1P1, PSPHP1, PSTPIP1, PTENP1, PTGER1, PTGER2, PTGER4P2, PTGER4P3, PTGES3P2, PTGFR, PTH1R, PTH2R, PTK7, PTMAP1, PTN, PTPN21, PTPN5, PTPRE, PTPRN, PTPRN2,
PTPRO, PTPRR, PURG, PVALEF, PXDN, PXDNL, PYY, RAB33A, RAB39A, RAB39B, RAB3A, RAB3C, RAB41, RAB6C, RAB6C-AS1, RAB9B, RAD21L1, RAD51AP2, RADIL, RAI2, RALA, RALGDS, RAMP1, RAMP2, RAP1GAP2,
RAPGEF4, RAPGEF5, RARRES2P1, RASA4, RASA4B, RASA4DP, RASL10B, RASL11B, RAX, RBFOX1, RBFOX2, RBM20, RBM8A, RBMS3, RBPMS2, RCN2, RCOR2, RD3, RD3L, REC8, REEP2, REG3G, RELN, REM2, RET,
RFLNA, RFLNB, RFPL1, RFPL3S, RFTN1, RFX3, RGL1, RGPD2, RGS11, RGS13, RGS16, RGS17, RGS2, RGS4, RGS5, RGS7, RGS8, RHBDL3, RHOQ, RHOU, RHOXF1, RIC3, RIIAD1, RIMBP2, RIMS1,
RIMS3, RIMS4, RIPPLY2, RIT2, RLN1, RLN2, RMDN2, RND2, RNF112, RNF122, RNF144A, RNF150, RNF152, RNF157, RNF175, RNF2P1, ROBO2, ROPN1, ROR1, RORB, RPAIN, RPH3A, RPL18P11, RPL23AP10, RPL23AP20,
RPL23AP21, RPL23AP49, RPL23AP60, RPL23AP67, RPL23AP80, RPL23AP94, RPL29P19, RPL30P12, RPL31P50, RPL34, RPL36A, RPL36AP15, RPL39, RPL39P18, RPL39P34, RPL39P36, RPL7L1P1, RPL7P29, RPLP2, RPRD1A, RPS13, RPS16P9, RPS21, RPS21P4, RPS23P3,
RPS23P5, RPS26, RPS26P21, RPS26P45, RPS27, RPS29P22, RPS2P32, RPS6KA2, RPS7, RPSAP41, RPSAP70, RPSAP72, RS1, RSL24D1P11, RSL24D1P3, RSPH14, RSPO4, RTBDN, RTL1, RTL5, RTL8B, RTN1, RUFY3, RUNDC3A, RUNX1T1,
RXFP2, S100B, SALL2, SAMD11, SAMD13, SAMD14, SAP18P3, SAP30, SARDH, SARM1, SATB1, SATL1, SBK1, SCAMP3, SCAMP5, SCARB2, SCARF2, SCG2, SCG3, SCG5, SCGN, SCHIP1, SCN2A, SCN3A, SCN3B,
SCN4B, SCN5A, SCN9A, SCRT1, SCRT2, SCUBE1, SDHDP6, SDK1, SEC11A, SEC24D, SEC61G, SEMA3C, SEMA5B, SEPTIN14P4, SEPTIN3, SEPTIN5, SEPTIN6, SEPTIN7, SERF1B, SERP2, SERPINA5, SERPING1, SERTAD4, SERTM1, SERTM2,
SETD9, SEZ6, SEZ6L, SEZ6L2, SF3B6, SFMBT2, SFRP1, SFTPC, SFTPD, SFXN3, SGCB, SGCE, SGIP1, SGK1, SGSM1, SH2B2, SH2D3C, SH2D7, SH3GL1P3, SH3PXD2B, SHANK1, SHC1, SHC2, SHC3, SHD,
SHF, SHISA3, SHISA4, SHISA7, SHOX2, SHROOM3, SIPA1L2, SIX3, SIX6, SKOR1, SLAIN1, SLC10A4, SLC12A1, SLC16A9, SLC18A1, SLC18A3, SLC22A17, SLC25A1P3, SLC25A29, SLC25A36P1, SLC25A6, SLC26A10P, SLC27A6, SLC29A4, SLC30A9,
SLC32A1, SLC35A5, SLC35B4, SLC35D3, SLC44A5, SLC45A1, SLC4A3, SLC4A8, SLC6A1, SLC6A15, SLC6A2, SLC7A14, SLC7A4, SLC8A2, SLC8A3, SLC9C2, SLIT3, SLITRK3, SLITRK6, SMAD9, SMARCA1, SMARCAD1, SMARCD3, SMIM10L2A, SMIM17,
SMIM18, SMIM2, SMIM21, SMIM45, SMKR1, SMO, SNAI1P1, SNAI2, SNAP25, SNAP91, SNCA, SNCB, SNRPB2, SNRPCP1, SNRPCP3, SNRPE, SNRPN, SNURF, SNX18P12, SNX18P13, SNX18P23, SNX18P24, SNX18P26, SNX18P27, SNX18P5,
SNX18P7, SNX6P1, SNX7, SOHLH1, SORCS1, SORCS3, SOSTDC1, SOX11, SOX30, SOX4, SOX7, SPAG6, SPARC, SPARCL1, SPATA18, SPATA45, SPDYE12, SPDYE17, SPDYE18, SPEF1, SPEG, SPMAP2L, SPMIP6, SPOCK1, SPOCK3,
SPRY1, SPRY2, SPSB4, SPTBN4, SPTSSB, SPZ1, SRC, SRP9, SRRM3, SRRM4, SRSF12, SSH2, SSPN, SSR2, SSTR3, SSU72L6, ST13P20, ST3GAL6, ST6GAL2, ST6GALNAC3, ST6GALNAC5, ST8SIA2, ST8SIA3, STAC, STAC2,
STARD3NL, STARD6, STK32A, STK38L, STMN1, STMN2, STMN3, STMN4, STOX2, STRA6, STRCP1, STXBP5L, SULT1C4, SULT4A1, SUMO1, SUMO2, SUMO2P13, SUPT20H, SUPT20HL2, SURF1, SV2A, SV2C, SVOP, SYCE3, SYN1,
SYN2, SYNGR4, SYNPO, SYNPO2, SYNPR, SYP, SYS1-DBNDD2, SYT1, SYT11, SYT14, SYT16, SYT3, SYT4, SYT9, TAF13P2, TAF7, TAF9P3, TAGLN3, TANC2, TAS2R10, TAS2R8, TBC1D16, TBX2, TBX20, TBX22,
TBX3, TBXT, TCAF1, TCEA1P3, TCEAL2, TCEAL5, TCEAL7, TCERG1L, TCF12, TCF15, TCF4, TDH, TEAD2, TECTA, TEKT2, TENM3, TENM4, TFAMP1, TFAP2B, TFPI2, TGIF2LX, THA1P, THAP10, THAP2, THBS3,
THBS4, THSD7A, THY1, TIA1, TIGD4, TIMMDC1, TIMP2, TIPRL, TLCD3B, TLE4, TLE5, TLE6, TLK2P1, TLN2, TLX1, TLX2, TLX3, TM6SF2, TMCC2, TMCO1, TMED10P2, TMEFF1, TMEFF2, TMEM100, TMEM108,
TMEM117, TMEM119, TMEM121B, TMEM130, TMEM14A, TMEM151A, TMEM151B, TMEM169, TMEM176B, TMEM178B, TMEM179, TMEM198, TMEM200C, TMEM215, TMEM229A, TMEM237, TMEM240, TMEM26, TMEM31, TMEM35A, TMEM51, TMEM59L, TMEM63C, TMEM9, TMEM98,
TMIE, TMIGD2, TMOD1, TMOD2, TMSB15A, TMSB15B, TMT1A, TMTC2, TNFAIP6, TNFSF11, TNFSF12, TNFSF12-TNFSF13, TNNI3K, TNNT3, TOX, TP53I3, TP53TG3, TP53TG3B, TP53TG3D, TP53TG3F, TPBGL, TPM1, TPPP3, TPST1, TPTE2P5,
TRA2A, TRAF5, TRAF6P1, TRAM1L1, TRBV26OR9-2, TRBVB, TRIB2, TRIL, TRIM17, TRIM2, TRIM26BP, TRIM36, TRIM46, TRIM60P18, TRIM67, TRIM69, TRMT112, TRMT112P3, TRO, TSG101, TSHZ3, TSLP, TSNAXIP1, TSPAN11, TSPAN12,
TSPAN18, TSPAN19, TSPAN2, TSPAN3, TSPAN33, TSPAN8, TSPEAR, TSPOAP1, TSPYL4, TSPYL5, TSSK1A, TSSK1B, TSTD1, TTBK1, TTC29, TTC36, TTC8, TTC9B, TTLL2, TTLL9, TTYH2, TTYH3, TUB, TUBA1A, TUBA3GP,
TUBB, TUBB2B, TUBB3, TUBB4A, TUBB8, TUFMP1, TUSC1, TUSC3, TWIST1, UBE2D4, UBE2Q2P11, UBE2QL1, UBE2SP2, UBE2T, UBE3B, UBL7, UBQLN4, UBQLN4P1, UCHL1, UCP1, UCP3, UFC1, ULK2, ULK4P1, UNC13A,
UNC13D, UNC5A, UNC5B, UNC5C, UNC5D, UNC79, UQCRHP1, URGCP, USH1G, USP11, USP44, VANGL2, VASH1, VASH2, VAT1L, VAX2, VCAN, VDAC2P4, VEGFD, VGF, VGLL4, VIP, VMA12, VN1R107P, VN1R42P,
VN1R51P, VN1R71P, VN2R17P, VPS37D, VPS41, VPS45, VPS72, VSTM2A, VSTM2L, VSTM5, WASF1, WDR17, WDR35, WDR86, WEE2, WIPF1, WNK3, WNT6, XAGE1A, XAGE1B, XKR5, XKR6, XKR7, XPNPEP2, XPR1,
YAE1, YBX2, YKT6, YPEL4, YWHAG, YWHAQ, YWHAZP4, ZACN, ZAR1, ZBBX, ZBED5, ZBED8L, ZBTB12, ZBTB18, ZBTB7C, ZC2HC1A, ZC4H2, ZCCHC12, ZCCHC18, ZDHHC1, ZDHHC11B, ZDHHC21, ZDHHC22, ZFHX2, ZFP28,
ZFP3, ZFP37, ZFP92, ZIC1, ZIC4, ZIK1, ZIM2, ZKSCAN7, ZKSCAN8P2, ZMAT1, ZMAT4, ZMIZ1, ZMYND12, ZNF112, ZNF117, ZNF132, ZNF157, ZNF177, ZNF195, ZNF214, ZNF22, ZNF223, ZNF235, ZNF239, ZNF25,
ZNF257, ZNF285CP, ZNF287, ZNF3, ZNF300, ZNF32, ZNF320, ZNF334, ZNF354C, ZNF362, ZNF415, ZNF423, ZNF43, ZNF439, ZNF454, ZNF486, ZNF491, ZNF492, ZNF502, ZNF511-PRAP1, ZNF512, ZNF513, ZNF528, ZNF532, ZNF536,
ZNF560, ZNF582, ZNF595, ZNF608, ZNF610, ZNF618, ZNF658B, ZNF660, ZNF662, ZNF667, ZNF677, ZNF679, ZNF680P1, ZNF682, ZNF704, ZNF705EP, ZNF709, ZNF711, ZNF723, ZNF727, ZNF730, ZNF732, ZNF735, ZNF736, ZNF737,
ZNF781, ZNF792, ZNF804A, ZNF807P, ZNF815P, ZNF826P, ZNF827, ZNF835, ZNF849P, ZNF853, ZNF862, ZNF879, ZNF880, ZNF890P, ZP2, ZSCAN1, ZSCAN12P1, ZSCAN23, ZSWIM2, ZSWIM5P2
